Organism: Homo sapiens
Source: Harmonizome dataset TISSUES Text-mining Tissue Protein Expression Evidence Scores
Set type: tissue
Association: protein-tissue associations from automated text-mining of biomedical literature
Measurement: association by text-mining

Genes (598):
RICTOR, CALCA, COL6A1, TAC1, GFAP, PRNP, NPS, SACS, CD34, PTGDS, NF2, FOS, TGFB3, HTR1B, ALB, HTR1D, TGFB1, ENO2, TMTC1, HTR1F, CD68, MBP, PTCH1, IDUA, IL1B,
FOXC1, TRIML1, CRLF1, POMGNT1, FGF2, TRPV1, DSP, HSF4, RDH10, MMP9, TACR1, POMT2, MXRA8, ARSB, GJB6, F8, CARS2, BAX, ALPG, ALPL, ALPP, PNMA2, RXYLT1, LIPK, TNF,
AIF1, SYP, GJB2, POMT1, FGFR2, CYS1, CD99, TGFB2, PATE1, TTR, ATP10D, BMP2, FN1, ALDH1A2, AQP4, NF1, CASC3, SERPINA13P, NOTCH1, FBN1, DNTT, DSG4, MIB1, HTRA1, PKP2,
CD4, KNG1, IDS, CD79A, CXCL12, EDA, TNC, POMC, RAMP1, BMP7, EPB42, NONO, MSX2, PRTN3, EWSR1, HBA2, RPL37A, BMP4, FAR2, HBA1, RGL2, PHACTR3, SST, DCX, ACHE,
DPEP1, MRPL19, POLR1C, SATB2, FASLG, SPP1, B3GAT1, CRTC3, FGF1, LYZ, RUNX2, MBTPS2, NPY, GOLPH3, AQP1, PGR, MMP2, MME, FTH1, GPSM2, PLAT, FKTN, ADCK2, GLB1, FGFR1,
MARCHF6, VIP, PTN, CDSN, BEND3, NGF, FOXC2, ACP5, NXN, UST, SEC31A, IPO8, ACE, FTL, SLC6A1, PTGS2, ZIC5, DPEP2, NUDT9, PTH, PRIMA1, PKP1, NPPA, MTX3, GJA1,
MMD, DES, MPO, AOC3, ACP3, FGB, CCL2, KRIT1, CST3, ITGA3, AOC2, GNRH1, IL6, TRPA1, FKRP, TGFBR2, POP4, RAD54L, DPP8, AKAP12, PCNA, TP53, HEBP2, RPS12, TNFRSF1B,
TF, IGF1, HRH3, ADAMTS8, BEND5, ZIC1, NID1, NES, CRP, TLE2, IFIT1, ICAM1, PDIA4, UTRN, MAP3K9, CDH1, DBH, SIX5, RAB3GAP1, UBE2E1, NPR3, ITM2A, TRH, SHROOM3, RAB6A,
FREM1, PGM5, EIF2B1, ITGAM, KCNJ10, CYP26B1, FGF9, TGFBR1, IL1A, WNT3, CYP2U1, POLI, COL1A2, NOG, PKP4, TH, FLI1, NTS, MAG, EPYC, MOG, UBE2K, NPTX1, ANXA1, SLC4A10,
GUSB, RNF25, DAG1, IGF2, ZIC4, LAX1, AVP, NFE2L2, P2RX3, CROCC, OR3A1, ENHO, ARVCF, COL9A3, NPTX2, DMD, PCDH7, TENM4, CNTN4, PCDH9, HEXA, HLF, RELN, MYCN, CYP2S1,
CRH, IFIT3, PLOD1, BTNL2, BGLAP, CRPPA, PDE8A, LAMA1, MTHFR, CNGA4, KAT8, MNT, COMT, MGAT4C, OPCML, MTM1, GRN, GALP, ZIC3, FUS, FEZF1, CHAT, PLEKHN1, CHGA, AFP,
VEGFA, DTNB, FOXE3, KCNK3, VWF, SMARCE1, MMUT, ELOB, CEMP1, PIDD1, TLE3, MGAT5, NINJ1, PAFAH1B1, GDNF, CTHRC1, PDE11A, SLC6A20, ANGPT1, SLC30A2, CD44, F2, AKAP5, IFNB1, CNST,
CXCL13, SHH, NOS3, IDH1, THBS3, TFE3, KRT7, PTGER4, TG, WT1, ASMTL, TSPO, MEN1, KRT20, ESR1, AMACR, GAST, OPTC, FBXO5, SCGB1D1, CDH16, ASPSCR1, PAX8, AURKAIP1, EMP2,
ALK, SPARC, CALB2, FBLN5, CTSB, PRKAR1A, PRCC, CTSK, PPY, NKX2-1, SMARCB1, KRT5, ASPN, MLANA, ERBB2, MIF, OSCAR, CA9, MCM6, ALOX5, PDGFRA, MCM4, BIRC5, MCM5, HGD,
GCG, RELA, ADK, BCL3, CLDN1, OSMR, CLDN7, BMP1, NDUFS4, IRAK4, MCM3, YARS1, HES1, NOTCH2NLA, NOTCH2, ZIC2, WNK2, GJD2, KCNJ16, OFD1, RBFOX1, XRCC5, PLAU, CUL5, RPS6KB1,
DAB2, CDKN2D, MIA, FAP, SUMF1, OSM, HPRT1, MDM4, DPP9, THEM4, ADM2, WNK3, E2F5, NLRP12, SOX18, MLC1, PARVA, TES, ZC3H12A, TPO, PDPN, GRM7, DSC2, CRNN, SPAST,
CPN1, MYOC, SLITRK1, PABPN1, KCNK9, PDGFB, TCEA1, BMPR1B, THBD, HLA-DOB, A4GALT, GALNS, TFPI, MN1, COL4A1, NT5C2, YWHAE, HYOU1, GSC2, CTAG2, CD5, ANO1, TST, BAGE2, SPTBN1,
ITGB1, SDHD, ANXA4, TSC2, SCN1A, EPB41, SLC15A1, MON1A, DSG2, MRI1, PROC, FOXP2, WWOX, SLC7A5, MKI67, SH2D1A, TERT, AKT1, DHCR7, MAGEC1, TIMP3, WNK4, TFPI2, TOP1, EIF2AK3,
PIP, WNK1, DAPK1, FUT4, SLC2A1, EIF4EBP1, TEAD1, CYP2B6, PDZD2, HOXD9, CDKN2B, F3, GZMB, RXRG, MTOR, PROS1, HOXA9, DLC1, CYP2J2, CYFIP2, COX5A, RB1, FECH, MCM7, ADA,
CASP9, RORA, MGMT, MAP2K1, TNR, STAT3, COL14A1, FER, COL5A1, TAPBP, GRM1, SKAP2, NFKBIA, CDKN2A, CASP3, SERPINF2, IL4R, JUP, BCL2L1, MT2A, MAGEA3, SSTR2, CA12, NCAN, TGM2,
TLE5, YAP1, EMG1, EFS, CTSS, SP100, SEMA6A, MUC5B, RAET1E, CALCRL, DIABLO, RERE, TECTA, KCNB2, SLC7A4, PDXK, PIK3C2A, GRIN3A, CNGA2, ANG, CHEK2, PMP22, EIF5A, PPARG, SOD3,
CNGA3, PMEL, PIK3CA, CSTA, INSR, SLC22A8, JAK1, CFAP74, C1S, FXYD3, OTP, NEUROD1, REG3A, DRD1, PTPRC, HESX1, INVS, NECTIN1, DDX21, CADM1, SCO2, PSMB4, PLCL1, MAPK3, TPH1,
CACNA1A, PDE9A, TFG, NPY2R, TMEM245, SSTR4, OPN3, PRDX2, HSD17B10, HPD, ABCC5, PDGFRB, CD163, UTS2, TSC1, JAG1, CDC25B, MELTF, VAV3, DEFB1, GAD1, POU2F3, SCG5, PDE7A, CTSD,
SLC12A1, GCDH, CNOT2, ADORA2A, ANPEP, ARHGEF16, NTSR2, PRKCSH, IFNA1, PDSS1, PLOD2, G6PC1, GZMM, GHRHR, BCHE, KAT5, SSTR3, NLRP3, FXYD5, KRT8, MARS1, GSTA3, CTSL

Gene list: meninx
Any of the three membranes that envelop the brain and spinal cord. (BRENDA Tissue and Enzyme Source Ontology, BTO_0000144)
